calcium channel inhibitor activity
Mus musculus, Gene Ontology annotations

Binds to and stops, prevents, or reduces the activity of a calcium channel.

Identifier: GO:0019855
Parent terms: is a calcium channel regulator activity; is a ion channel inhibitor activity
Aspect: molecular function
Evidence codes: IBA biological aspect of ancestor; IDA direct assay; IEA electronic annotation; IMP mutant phenotype; ISO sequence orthology; ISS sequence or structural similarity

Genes annotated directly (10):
- Calm1 (calmodulin 1): enables, ISS; IEA; ISO
- Calm2 (calmodulin 2): enables, ISS; IEA; ISO
- Calm3 (calmodulin 3): enables, IEA
- Itpr1 (inositol 1,4,5-trisphosphate receptor 1): enables, IEA
- Mcub (mitochondrial calcium uniporter dominant negative beta subunit): enables, IDA PMID:23900286; IDA (has input Mcu) PMID:31533452; IBA; ISO
- Pacsin3 (protein kinase C and casein kinase substrate in neurons 3): enables, IMP PMID:18174177
- Phpt1 (phosphohistidine phosphatase 1): enables, ISO
- Rrad (Ras-related associated with diabetes): enables, IMP PMID:36424916
- Slc30a1 (solute carrier family 30 (zinc transporter), member 1): enables, IDA PMID:15451416; IBA; ISO; IEA
- Stx1a (syntaxin 1A (brain)): enables, IMP PMID:10468580

Genes annotated directly: enables, IEA; ISO (5):
- Fkbp1b (FK506 binding protein 1b)
- Gstm7 (glutathione S-transferase, mu 7)
- Micu1 (mitochondrial calcium uptake 1)
- Tnni3 (troponin I, cardiac 3)
- Ywhae (tyrosine 3-monooxygenase/tryptophan 5-monooxygenase activation protein, epsilon polypeptide)
